Organism: Rattus norvegicus
Source: miEAA, GO Annotations indirect mature

microRNAs (1):
rno-miR-30e-5p

microRNA set: diaphragm contraction (GO:0002086)
